Organism: Homo sapiens
Source: Probes & Drugs

Targets (4):
- PIK3CA (phosphatidylinositol-4,5-bisphosphate 3-kinase catalytic subunit alpha): inhibitor; biochemical pActivity 6.83
- STK4 (serine/threonine kinase 4): inhibitor; biochemical pActivity 5.74
- PIK3C3 (phosphatidylinositol 3-kinase catalytic subunit type 3): inhibitor; biochemical pActivity 5.81
- STK16 (serine/threonine kinase 16): inhibitor; biochemical pActivity 5.69

Compound: GW810437X
